Transcription factor: HOXB4 (homeobox B4)
Species: Homo sapiens
Database: DoRothEA, low-confidence levels D and E
Confidence scale: A (highest, curated) to E (lowest, predicted from motifs or co-expression)

Confidence E, positive mode of regulation (562):
ABCB9 ABCC10 ABCC9 ABCD4 ABHD18 ACHE ACSBG2 ACSF3 ACSS3 ADAMTSL4 ADCYAP1R1 ADGRF1 ADGRF3 ADGRG3 ADI1 ADORA3 AEBP1 AGR3 AGRP AKAP1 AKAP9 AKT2 ALMS1 AMZ1 ANKMY1
ANKRD13A ANKRD6 ANO3 AP2A2 APEX2 APOBEC2 ARHGAP17 ARHGAP29 ARHGEF25 ARHGEF5 ARHGEF9 ARMC2 ARMCX1 ARMCX2 ARRDC4 ART3 ASGR1 ASIC2 ASIC3 ATAT1 ATP1B2 ATP5IF1 B3GNT9 BCAM BCDIN3D
BHLHE22 BLCAP BRD1 BST2 C10orf90 C1QTNF3 C2 C20orf202 CADM3 CADPS2 CAPN8 CCDC102A CD24 CD300LB CDC25B CDC27 CDC37L1 CDC45 CDC7 CDH26 CDK2AP1 CELF1 CEP112 CEP83 CER1
CFAP61 CFLAR CHD2 CHD3 CHL1 CHLSN CHST8 CIAO2A CIBAR1 CIDEB CLASP1 CLSTN3 CNBP CNRIP1 CNTN4 CNTNAP1 COG4 COL6A3 COX11 COX7B2 CPEB1 CPNE3 CPT1C CRELD1 CRMP1
CRPPA CSMD1 CSRNP2 CST5 CTIF CTNNA1 CTNNA2 CYBC1 CYTH1 CZIB DAPK3 DCAF1 DCTN4 DDX11 DDX19B DDX3X DENND4C DIRAS3 DLG4 DLK2 DR1 DRGX DTNA DTX3 DUSP15
DVL2 EBF2 EBF4 EFS EGFL8 EHBP1L1 ELOVL4 EML5 ENTREP1 EP300 EPN1 ERICH3 ERN2 ERVFRD-1 ERVW-1 EVX1 EXOC6 EYA2 EZH1 FAH FANCD2OS FAXC FBXO43 FCAR FCHO1
FEN1 FFAR1 FGFRL1 FILIP1 FKBP9 FLI1 FLRT1 FRMD3 FRMD7 GAB1 GABARAP GABBR1 GABRR2 GAREM2 GCNT1 GDNF GDPD3 GFOD1 GOLGB1 GOT2 GPC3 GPR162 GRIA3 GRIK5 GRIP1
GRM7 GSAP GUF1 H2BC1 H2BW1 H2BW2 HACD4 HAP1 HAVCR1 HDGF HDHD2 HECTD2 HERC4 HESX1 HIGD1B HIPK3 HLA-DPA1 HLCS HNRNPF HOXA3 HOXA4 HOXA5 HOXB2 HOXB3 HOXB5
HOXB6 HOXB7 HOXB8 HOXC8 HP1BP3 HSD17B12 HSPA1B HSPB6 HTR3D HTRA2 IBTK IGIP IGSF9B IL3RA INPP5A INTS3 IPO7 ITGA5 JAM2 KBTBD2 KCNAB1 KCNJ5 KCNMB3 KCNT1 KCTD12
KCTD15 KCTD7 KIAA0319 KIAA1328 KIAA1614 KIAA1671 KIF5A KIF7 KLF17 KLRK1 KRTAP12-4 KSR1 KY LANCL2 LARP1 LARP1B LCE1C LCE6A LINGO1 LIX1L LMO1 LMO3 LONRF1 LRRC3 LRRC66
LRRN4CL LTBP3 LY6G5C MAD1L1 MALT1 MAMLD1 MAP1LC3B2 MAP3K12 MAPK12 MAPK8IP1 MAPKAPK3 MARCHF1 MAU2 MBLAC1 MC3R MED24 MED27 MEIS2 MEPE METTL3 MID1 MIER3 MINK1 MIR1915HG MLPH
MLXIP MMS19 MOB2 MON2 MROH7 MTCL2 MTMR1 MTMR6 MUL1 MX1 MYC MYF6 MYL12B MYO5B MYOM3 NAA38 NAALADL1 NBL1 NCLN NDN NDUFS5 NDUFV1 NECAP1 NEK9 NHSL2
NLGN2 NLRP12 NOD1 NOL3 NPC1L1 NPR2 NR2F1 NR2F2 NR5A1 NRK NRN1 NRXN2 NUBPL NUMA1 NUMB NUP210 ODAD4 OR10H3 OR10H4 OR2L2 OR2L3 OR2L5 OR4B1 OR4K13 OR4K2
OR51G1 OR6S1 P2RY14 P2RY2 PALB2 PAPPA PARP2 PATL2 PBDC1 PCDHGA12 PCIF1 PDCD1LG2 PDCD6IP PDE4C PDE6B PDE8A PDGFB PEX1 PFKFB1 PGK1 PGR PHACTR2 PINLYP PIP4K2B PIP4K2C
PITPNM1 PLAAT3 PLEKHA5 PNMA8B POGLUT2 PPEF1 PPFIA2 PPIAL4C PPIAL4G PPP1R3F PRAME PRCD PRG4 PRH1 PRKCD PRKCH PRKRA PROM1 PRPF40B PRPS1L1 PRPSAP2 PRR19 PRTG PSMB9 PSMC6
PTCH1 PTPRR PUM3 PURG PZP RAB21 RAPGEF6 RASA4B RASSF8 RBBP4 RBM4 RBP5 RBPJ RCN1 RFTN1 RFTN2 RGS12 RHOD RHOH RHOJ RIC8B RINL RNASEH2C RNF112 RNF43
RO60 ROBO3 RPGRIP1 RPL7L1 RTL5 RTP3 RUBCNL RUNX1T1 SALL3 SAMD7 SCAF11 SCAND1 SCFD1 SCN2B SCN8A SDF2 SDSL SELENOK SELP SEMA3B SEMA6A SEMA6C SERPINB6 SF3B3 SH3GL2
SHC1 SHF SHPRH SIGMAR1 SIPA1L2 SIX5 SKOR2 SLC12A1 SLC16A2 SLC16A4 SLC27A1 SLC2A11 SLC2A12 SLC4A8 SLC7A14 SLCO3A1 SLPI SMO SNIP1 SNRNP48 SNRNP70 SOHLH2 SOS1 SPACA6 SPATA9
SPHK1 SPINK14 SPRR2G SPTLC1 SRGAP3 SRI SRRD SSR3 ST18 ST6GALNAC6 ST8SIA6 STEAP4 STRIP2 STXBP1 SULT1C4 SUPT6H SYCE3 SYN3 SYNGAP1 TAP1 TARS3 TAS2R14 TAS2R30 TAS2R31 TAS2R43
TAS2R46 TEC TEK TEX11 TEX2 TEX29 TEX46 TGFBI TJP1 TKTL1 TLCD5 TLE5 TMCC2 TMEM140 TMEM200B TMEM229B TMEM253 TMEM26 TMEM273 TMOD2 TOM1L1 TOR2A TOX3 TPM1 TRAF4
TRIM16 TRIM16L TRMT61B TRPC3 TSC22D1 TSHZ2 TSLIG1 TSLP TSR3 TTBK2 TTC39A TTLL9 TTN TUB TULP3 TULP4 TXNDC2 TXNIP TXNRD2 TYRO3 UBE2F UBTF UBXN2A UFD1 UPF2
URGCP USP35 UTY VRK2 VSTM2A WARS1 WDTC1 WFDC8 WWP2 YIPF4 YIPF5 YIPF6 YPEL4 YWHAQ ZDHHC3 ZFX ZMAT2 ZMYM2 ZMYM4 ZMYND8 ZNF117 ZNF19 ZNF200 ZNF219 ZNF221
ZNF223 ZNF302 ZNF471 ZNF556 ZNF589 ZNF660 ZNF689 ZNF740 ZNF749 ZNF770 ZNF8 ZSCAN29
